cell projection
Canis lupus familiaris, Gene Ontology annotations

A prolongation or process extending from a cell, e.g. a flagellum or axon.

Identifier: GO:0042995
Synonyms: cellular projection
Parent terms: is a cellular anatomical structure
Child terms with annotated genes: plasma membrane bounded cell projection (1660); stereocilia tip-link density (1)
Aspect: cellular component
Further genes annotated only to more specific terms: 1659
Evidence codes: ISS sequence or structural similarity

Genes annotated directly (2):
- CD44 (CD44 molecule): located in, ISS
- PDPN (podoplanin): located in, ISS
